# lung morphogenesis

Organism: Mus musculus
Source: Gene Ontology annotations
Aspect: biological process
Evidence codes: IDA direct assay; IGI genetic interaction; IMP mutant phenotype; ISO sequence orthology; TAS traceable author statement

The process in which the anatomical structures of the lung are generated and organized.

Genes annotated directly (30):
- Ap3b1 (adaptor-related protein complex 3, beta 1 subunit): acts upstream of or within, IGI with Hps1 PMID:12777251
- Bmp4 (bone morphogenetic protein 4): acts upstream of or within, ISO PMID:8674409
- Col6a1 (collagen, type VI, alpha 1): acts upstream of or within, IMP PMID:31837950
- Dspp (dentin sialophosphoprotein): acts upstream of or within, IMP PMID:16937369
- Fgf10 (fibroblast growth factor 10): acts upstream of or within, IMP PMID:15800000
- Fgf8 (fibroblast growth factor 8): acts upstream of or within, IMP PMID:10411502
- Foxa1 (forkhead box A1): acts upstream of or within, IMP PMID:16214823
- Foxf1 (forkhead box F1): acts upstream of or within, IMP PMID:11493558
- Gata4 (GATA binding protein 4): involved in, TAS PMID:17643447
- Hipk2 (homeodomain interacting protein kinase 2): acts upstream of or within, IGI with Hmga1 PMID:31582725
- Hmga1 (high mobility group AT-hook 1): acts upstream of or within, IGI with Hipk2 PMID:31582725
- Hps1 (HPS1, biogenesis of lysosomal organelles complex 3 subunit 1): acts upstream of or within, IGI with Ap3b1 PMID:12777251
- Id1 (inhibitor of DNA binding 1, HLH protein): acts upstream of or within, IMP PMID:17717145
- Map2k1 (mitogen-activated protein kinase kinase 1): acts upstream of or within, IGI with Map2k2 PMID:25100655
- Map2k2 (mitogen-activated protein kinase kinase 2): acts upstream of or within, IGI with Map2k1 PMID:25100655
- Mapk1 (mitogen-activated protein kinase 1): acts upstream of or within, IGI with Mapk3 PMID:25100655
- Mapk3 (mitogen-activated protein kinase 3): acts upstream of or within, IGI with Mapk1 PMID:25100655
- Mapk8ip3 (mitogen-activated protein kinase 8 interacting protein 3): acts upstream of or within, IMP PMID:18324732
- Nog (noggin): acts upstream of or within, IMP PMID:16712836
- Plod3 (procollagen-lysine, 2-oxoglutarate 5-dioxygenase 3): acts upstream of or within, IMP PMID:16467571
- Rpl13a (ribosomal protein L13A): acts upstream of or within, IMP PMID:23460747
- Sec24b (SEC24 homolog B, COPII coat complex component): acts upstream of or within, IMP PMID:20215345
- Shh (sonic hedgehog signaling molecule): acts upstream of or within, IMP PMID:10500184
- Sox11 (SRY (sex determining region Y)-box 11): involved in, IMP PMID:15254231
- Spry2 (sprouty RTK signaling antagonist 2): acts upstream of or within, IDA PMID:11287183
- Srf (serum response factor): acts upstream of or within, IMP PMID:24218621
- Stk40 (serine/threonine kinase 40): acts upstream of or within, IMP PMID:23293024
- Tcf21 (transcription factor 21): acts upstream of or within, IMP PMID:10572052
- Tgfbr2 (transforming growth factor, beta receptor II): acts upstream of or within, IMP PMID:18990706
- Wnt7b (WNT family member 7B): acts upstream of or within, IMP PMID:18367557

Further genes annotated to more specific terms (35):
Celsr1 Cfc1 Ctnnb1 Ctsh Ctsz Dag1 Dlg5 Esrp1 Esrp2 Ext1 Fgfr2 Foxa2 Grhl2 Hhex Hhip Hmga2 Hoxa5 Igf1 Kras Lama1 Lif Nkx2-1 Nodal Pitx2 Rdh10
Rspo2 Sox2 Sox9 Spry1 Tbx2 Tmem67 Tmtc3 Tnc Vangl2 Yap1

Identifier: GO:0060425
Parent terms: is a animal organ morphogenesis; part of lung development
Child terms with annotated genes: epithelial tube branching involved in lung morphogenesis (35); left lung morphogenesis (3); right lung morphogenesis (1); lung lobe morphogenesis (9); epithelial cell proliferation involved in lung morphogenesis (3)
